# HP_ABNORMALITY_OF_THE_PERIPHERAL_NERVOUS_SYSTEM

Organism: Homo sapiens
Source: MSigDB 2026.2.Hs, Human Phenotype Ontology

Abnormality of the peripheral nervous system. Any abnormality of the part of the nervous system that consists of the nerves and ganglia outside of the brain and spinal cord. [https://orcid.org/0000-0001-5889-4463]

Members (829):
AAAS, AARS1, ABCA1, ABCC8, ABCD1, ABHD12, ACBD6, ACER3, ACO2, ACOX1, ACTG2, ADA2, ADAMTSL2, ADAR, ADAT3, ADH1C, AFG3L2, AGTPBP1, AGXT, AHCY, AHI1, AIFM1, AIP, ALAD, ALDH18A1,
ALDH4A1, ALK, ALS2, AMACR, AMPD2, AP1B1, AP1S1, AP5Z1, APC2, APTX, AR, ARHGAP19, ARHGEF10, ARHGEF2, ARL13B, ARL3, ARL6, ARL6IP1, ARMC9, ARSA, ARSB, ARSI, ARVCF, ARX, ASCC1,
ASCL1, ATAD3A, ATL1, ATL3, ATP11A, ATP13A2, ATP1A1, ATP1A2, ATP1A3, ATP5F1A, ATP5F1D, ATP5F1E, ATP5MK, ATP5PO, ATP6V1B2, ATP7A, ATP7B, ATPAF2, ATRX, ATXN1, ATXN10, ATXN2, ATXN3, ATXN8, ATXN8OS,
B2M, B4GALNT1, B9D1, B9D2, BAG3, BBIP1, BBS1, BBS10, BBS12, BBS2, BBS4, BBS5, BBS7, BBS9, BCKDK, BCOR, BDNF, BIN1, BMP6, BORCS5, BORCS8, BRAF, BRAT1, BRCA1, BRCA2,
BRD4, BRIP1, BSCL2, BTNL2, BUD13, C19orf12, CA2, CACNA1A, CACNA1S, CADM3, CAPN1, CAPRIN1, CARS1, CAV1, CBLIF, CBY1, CC2D2A, CCDC28B, CCND1, CCT5, CD28, CD4, CD59, CDON, CEP104,
CEP120, CEP126, CEP19, CEP290, CEP41, CFAP418, CHCHD10, CHCHD2, CHRNA3, CISD2, CLCF1, CLCN6, CLP1, CNTNAP1, COA3, COA7, COA8, COASY, COG8, COL1A1, COL5A1, COL5A2, COL6A1, COMP, COMT,
COQ2, COQ4, COQ7, COX18, COX20, COX6A1, CPLANE1, CPOX, CPSF3, CRAT, CRELD1, CRIPTO, CSPP1, CTDP1, CTLA4, CTSA, CTSD, CYB561, CYP11B2, CYP27A1, CYP2U1, CYP7B1, DARS2, DBH, DBR1,
DCAF17, DCAF8, DDB2, DDHD1, DDX3X, DDX59, DEGS1, DGUOK, DHCR7, DHH, DHX16, DHX9, DIAPH3, DISP1, DKK1, DLL1, DLST, DMD, DMXL2, DNAJB6, DNAJC13, DNAJC3, DNAJC30, DNAJC6, DNASE1L3,
DNM1L, DNM2, DNMT1, DNMT3A, DPM1, DST, DSTYK, DTNA, DYNC1H1, DYSF, EBP, ECE1, EDN3, EDNRB, EEFSEC, EGR2, EIF4G1, ELOVL4, ELOVL5, ELP1, EMILIN1, EPAS1, EPG5, EPM2A, ERBB2,
ERBB3, ERCC1, ERCC2, ERCC3, ERCC4, ERCC5, ERCC6, ERCC8, ERLIN2, EXOSC3, EXOSC8, EXOSC9, FA2H, FAAP100, FAH, FANCA, FANCB, FANCC, FANCD2, FANCE, FANCF, FANCG, FANCI, FANCL, FANCM,
FBLN5, FBN1, FBXO38, FBXO7, FDX2, FDXR, FGA, FGD4, FGF14, FGF8, FGFR1, FH, FIG4, FLNC, FLRT1, FLVCR1, FMR1, FOXF1, FOXH1, FUCA1, FXN, GABBR2, GABRA3, GALC, GAN,
GARS1, GAS1, GBA1, GBA2, GBE1, GCDH, GCK, GCLC, GDAP1, GDNF, GET4, GFAP, GFM2, GIGYF2, GJB1, GJB2, GJB6, GJC2, GLA, GLE1, GLI2, GMPPA, GNAS, GNB2, GNPTAB,
GP1BB, GPR101, GRM1, GSN, GTF2E2, GTF2H5, GTPBP2, GUK1, HACE1, HADH, HADHA, HADHB, HARS1, HDAC8, HEXB, HFE, HIKESHI, HINT1, HIRA, HK1, HLA-B, HLA-DPA1, HLA-DPB1, HLA-DQA1, HLA-DQB1,
HLA-DRB1, HMBS, HNRNPA1, HNRNPA2B1, HPDL, HSD17B4, HSD3B7, HSPB1, HSPB3, HSPB8, HTRA2, HYCC1, HYLS1, IARS2, IBA57, IDUA, IFIH1, IFRD1, IFT172, IFT27, IFT74, IGHMBP2, IL12A, IL12RB1, INF2,
INPP5E, INS, INSR, IRF4, IRF5, ITPR1, ITPR3, JMJD1C, JPH1, KARS1, KATNIP, KCNJ10, KCNJ11, KCNJ18, KCNK9, KIAA0586, KIAA0753, KIF1A, KIF1B, KIF1C, KIF5A, KIFBP, KIT, KITLG, KLC2,
KLC4, KLHL9, KPNA3, KRAS, KRT14, KRT5, L1CAM, LAMA2, LBX1, LDB3, LEP, LEPR, LETM1, LGI1, LIFR, LIG3, LIN28B, LITAF, LMNA, LMNB1, LMO1, LRPPRC, LRRK2, LRSAM1, LSM11,
LTBP3, LYST, LYZ, LZTFL1, MAD2L2, MAG, MANBA, MAP2K1, MAP2K2, MAPT, MARCHF6, MARS1, MATR3, MAU2, MAX, MBTPS2, MCM3AP, MDGA2, MDH2, MECP2, MED25, MEGF10, MFF, MFN2, MGAT2,
MICAL1, MICU1, MITF, MKKS, MKS1, MME, MMEL1, MOGS, MORC2, MPC1, MPLKIP, MPV17, MPZ, MRE11, MT-ATP6, MT-ATP8, MT-CO1, MT-CO2, MT-CO3, MT-CYB, MT-ND1, MT-ND2, MT-ND3, MT-ND4, MT-ND4L,
MT-ND5, MT-ND6, MT-TE, MT-TF, MT-TH, MT-TK, MT-TL1, MT-TL2, MT-TQ, MT-TS1, MT-TS2, MT-TT, MT-TV, MT-TW, MTHFR, MTMR14, MTMR2, MTRFR, MTRR, MYCN, MYD88, MYF6, MYH14, MYH3, MYO1H,
MYOT, NAA10, NAGA, NAGLU, NAGS, NALCN, NARS1, NARS2, NDC1, NDRG1, NDUFS2, NEFH, NEFL, NEMF, NEU1, NEUROG1, NF1, NF2, NFASC, NFU1, NGF, NGLY1, NHLRC1, NIPBL, NMNAT1,
NODAL, NOTCH2, NOTCH2NLC, NOTCH3, NPHP1, NPTX1, NR4A2, NRCAM, NRTN, NSD1, NTRK1, OFD1, OPA1, OTOF, P4HA2, PACSIN3, PALB2, PARK7, PAX3, PDE4D, PDE6D, PDK3, PDSS1, PDX1, PDYN,
PEX1, PEX10, PEX11B, PEX12, PEX16, PEX5, PEX6, PEX7, PGAM2, PGAP2, PGAP3, PHF6, PHOX2B, PHYH, PI4K2A, PIBF1, PIEZO2, PIGB, PIGL, PIGN, PIGO, PIGV, PIGW, PIGY, PIK3R5,
PINK1, PLA2G6, PLAAT3, PLCH1, PLD3, PLEKHG4, PLEKHG5, PLOD1, PLP1, PLXNA1, PMM2, PMP2, PMP22, PMPCA, PNKP, PNPLA6, PNPT1, PODXL, POLG, POLG2, POLR3A, POLR3B, POU2AF1, PPFIA3, PPIB,
PPOX, PPP2R2B, PRDX3, PRF1, PRICKLE1, PRKAR1A, PRKN, PRNP, PRPS1, PRTN3, PRX, PSAP, PSMC3, PTCH1, PTCRA, PTPN22, PTRH2, PTRHD1, RAB18, RAB32, RAB3A, RAB3GAP1, RAB3GAP2, RAB7A, RAD21,
RAD51, RAD51C, RAI1, RCC1, REEP1, RELN, REPS1, RET, RETREG1, RFC1, RFC4, RFWD3, RHOBTB2, RIPOR2, RMND1, RMRP, RNASEH1, RNASEH2A, RNASEH2B, RNASEH2C, RNF113A, RNF168, RNF170, RNF220, RNU2-2,
RNU4-2, RNU6ATAC, RNU7-1, RPGRIP1L, RPIA, RPS6KC1, RREB1, RRM1, RRM2B, RTN2, RYR1, SAA1, SACS, SALL4, SAMD12, SAMD9L, SAMHD1, SBF1, SBF2, SCAPER, SCARB2, SCLT1, SCN10A, SCN11A, SCN2A,
SCN3A, SCN9A, SCO2, SCP2, SCYL1, SDCCAG8, SDHA, SDHAF2, SDHB, SDHC, SDHD, SEC24C, SELENOI, SEMA3C, SEMA3D, SEMA6B, SEPTIN9, SERPING1, SETBP1, SETX, SF3B4, SGPL1, SH2B1, SH3TC2, SHH,
SHMT2, SIGMAR1, SIL1, SIM1, SIX3, SLC12A6, SLC18A2, SLC1A3, SLC25A11, SLC25A15, SLC25A19, SLC25A4, SLC25A46, SLC2A1, SLC30A10, SLC46A1, SLC52A2, SLC52A3, SLC5A6, SLC5A7, SLC6A2, SLC6A8, SLX4, SMC1A, SMC3,
SMO, SMPD1, SNAI2, SNAP29, SNCA, SNCAIP, SORD, SOX10, SPG11, SPG21, SPG7, SPIB, SPTAN1, SPTBN1, SPTBN4, SPTLC1, SPTLC2, SREBF1, STAG2, STARD7, STAT3, STIL, STX11, STXBP2, SUCLA2,
SUFU, SUMF1, SURF1, SYNE1, SYNJ1, SYT2, TARS1, TBC1D20, TBC1D24, TBCB, TBCD, TBCE, TBCK, TBP, TBX1, TCF4, TCTN1, TCTN2, TCTN3, TDP1, TEFM, TFG, TGFB1, TGIF1, TGM6,
TIMM8A, TIMMDC1, TK2, TM2D3, TMEM127, TMEM138, TMEM216, TMEM218, TMEM231, TMEM237, TMEM67, TMEM70, TNFRSF1B, TNFSF15, TNPO3, TNXB, TOGARAM1, TOP3A, TPI1, TRAPPC11, TREX1, TRIM2, TRIM32, TRIM63, TRIP4,
TRMT5, TRPV4, TSPYL1, TTBK2, TTC8, TTPA, TTR, TUBA1A, TUBA4A, TUBB3, TWNK, TXN2, TYMP, TYR, UBA1, UBE2T, UCHL1, UFD1, UNC13A, UNC13D, UQCRC1, VAMP1, VCP, VHL, VPS11,
VPS13A, VPS13C, VPS13D, VPS35, VPS41, VRK1, VWA1, WARS1, WAS, WDPCP, WDR45, WDR48, WFS1, WNK1, XK, XPA, XPC, XRCC1, XRCC2, XRCC4, YARS1, YEATS2, YME1L1, ZEB2, ZFHX3,
ZFR, ZFYVE26, ZIC2, ZNF423

Exact source: HP:0410008
